# TG(20:4(5Z,8Z,11Z,14Z)/20:2n6/22:4(7Z,10Z,13Z,16Z))

Organism: Homo sapiens
Source: Harmonizome dataset HMDB Metabolites of Enzymes
Set type: metabolite
Association: protein-metabolite associations by manual literature curation
Measurement: association by literature curation

Genes (34):
- APOA1 (apolipoprotein A1)
- APOA4 (apolipoprotein A4)
- APOA5 (apolipoprotein A5)
- APOB (apolipoprotein B)
- APOC3 (apolipoprotein C3)
- APOE (apolipoprotein E)
- CD36 (CD36 molecule (CD36 blood group))
- CEL (carboxyl ester lipase)
- CES1 (carboxylesterase 1)
- CETP (cholesteryl ester transfer protein)
- CPT1A (carnitine palmitoyltransferase 1A)
- CPT1B (carnitine palmitoyltransferase 1B)
- CPT2 (carnitine palmitoyltransferase 2)
- DGAT1 (diacylglycerol O-acyltransferase 1)
- DGAT2 (diacylglycerol O-acyltransferase 2)
- LIPA (lipase A, lysosomal acid type)
- LIPC (lipase C, hepatic type)
- LIPE (lipase E, hormone sensitive type)
- LIPF (lipase F, gastric type)
- LIPG (lipase G, endothelial type)
- LPL (lipoprotein lipase)
- MGLL (monoglyceride lipase)
- MOGAT1 (monoacylglycerol O-acyltransferase 1)
- MOGAT2 (monoacylglycerol O-acyltransferase 2)
- MOGAT3 (monoacylglycerol O-acyltransferase 3)
- MTTP (microsomal triglyceride transfer protein)
- P4HB (prolyl 4-hydroxylase subunit beta)
- PLB1 (phospholipase B1)
- PNLIP (pancreatic lipase)
- PNLIPRP1 (pancreatic lipase related protein 1)
- PNLIPRP2 (pancreatic lipase related protein 2 (gene/pseudogene))
- PNPLA3 (patatin like domain 3, 1-acylglycerol-3-phosphate O-acyltransferase)
- PNPLA4 (patatin like domain 4, phospholipase and triacylglycerol lipase)
- SLC27A1 (solute carrier family 27 member 1)

Link: http://www.hmdb.ca/metabolites/HMDB54201
